Transcription factor: PTF1A (pancreas associated transcription factor 1a)
Species: Homo sapiens
Database: ChEA3 tissue library, circulatory
Content: genes co-expressed with the factor in samples of this tissue

Co-expressed genes (300):
OR7E111P, BP-2168N6.1, RP11-959F10.4, OR5AK3P, OR7E31P, RP11-160N1.11, RP11-30M20.1, KRT8P35, LYPLA1P1, ABCD1P4, WBP1LP4, XTBD1P1, RP11-257I8.1, PPP1R2C, AC016724.6, NKX6-3, MED15P8, RP11-432M24.4, RP1-288M22.1, CTD-2266L18.1, RPL30P10, AK4P6, AKIRIN2P1, RP13-13A3.1, CTD-2315A10.2,
NCBP2L, RP11-1259L22.2, CCR8, RP11-279E1.1, MTND4P13, RAD23BP2, BCRP7, RP11-367J7.4, TEX28, VEGFA, RAD23BP1, OR5AK1P, RP11-666O2.4, TUBB1P1, FKBP4P6, COPS5P1, RP5-1068B5.1, AC079355.1, RP11-467L19.11, RP11-125H8.1, YWHAZP8, RP1-212G6.4, THAP12P6, RP11-337C18.4, RP11-81A1.3,
CH507-254M2.5, RP11-520P18.1, RSL24D1P5, CTA-85E5.6, RANP5, RPL35AP35, CNN2P8, CACNG1, RP11-769N22.2, AC004866.3, AC007322.7, AC009237.4, AC018892.8, AP000403.3, DPRXP7, GS1-388B5.5, HSPE1P24, IGLJ7, OR8H2, RFPL4AP5, RP11-115A15.4, RP11-16O13.1, RP11-173M1.3, RP11-19H6.1, RP11-265D20.1,
RP11-298E10.1, RP11-760D2.4, TSPY9, USP9YP27, RP11-471G13.5, KRTAP6-2, MTND3P3, RP11-736K12.1, AP000867.14, CTC-394G3.2, GS1-69O6.1, OR5M14P, RPL23AP71, OSBPL9P5, RP11-551G24.3, RP11-339A7.1, RP13-266I11.1, ELOCP23, RP11-1081L13.3, MS4A13, IMP3P1, MTND1P7, NRBF2P2, OR52Y1P, RP11-111G20.3,
RP11-781P14.3, RPL7L1P7, MARK2P11, OR5W1P, RP11-274E7.1, PHF2P2, IGHVIII-13-1, OR7E83P, CD24P2, SIGLEC27P, KRT18P64, RP11-728L1.1, NRBF2P1, CTC-281F24.2, KIR2DP1, AC007064.22, OR13K1P, CLDN3, RP13-395E19.4, RP11-248E9.7, TRIM60P13, CTA-268H5.9, HMGB1P15, MRPS16P2, OR4K1,
SUMO2P6, RP11-205A8.3, KRT8P31, OR4C13, RP11-395B20.2, RP11-510N19.3, TAAR3P, VN1R8P, RPL17P46, GH1, ZNF705CP, OR7E5P, RP1-72A23.1, RP5-998N21.3, FAM166AP7, GEMIN2P1, OR1S1, OR4A9P, CTA-369K23.1, PRODH2, OR52E3P, RP11-304C16.2, PDCL3P7, KRT84, RP11-557C9.1,
RPSAP27, SCGB1D5P, TFAMP1, SPATA31E1, EEF1A1P34, ZIM2, PCDH17, RPL7P17, CTC-436K13.4, MTND2P20, RP11-2A1.1, PCGF7P, PGAM1P10, ACTR3BP1, RP5-1158E12.2, RP11-81M19.1, RP11-846F4.14, MTND2P18, OR7E15P, OR2L13, MYL12BP3, GAPDHP41, KIF18BP1, PSMB7P1, NUCKS1P1,
RP11-286B5.1, RPL37P3, CTD-2158P22.1, RP11-274M17.1, RP11-76E16.2, AC087392.1, RP11-1E11.1, TPM3P2, MTCYBP15, SLC6A6, UBE2V1P2, PGGT1BP2, KRT18P42, OR10Z1, RP11-536C10.26, ZFYVE9P2, RPL13P, RP5-837O21.2, RPSAP25, PPDPFL, PEBP1P2, GS1-590J6.2, IGLC4, RPA2P1, RP11-401G5.1,
RP11-510I6.3, RPSAP71, CH507-210P18.3, RP1-172N19.3, SPRR4, STOML3, TOMM22P2, MTHFD2P5, OR5AO1P, AC007326.9, SUMO2P4, KLHL20, CICP17, AC022210.2, ARL2BPP3, PRDX2P4, OR1D5, HOXA10-HOXA9, GFOD1, OR4F6, CTD-2014B16.1, RBMXP1, RPS10P27, TNPO1P2, SERBP1P3,
MTAPP2, THRAP3P1, RPL23AP51, AC062016.2, CTD-2014N11.2, RP11-169K19.1, RP11-342M1.6, DNAJC18, SLC9B1P2, CCNG2P1, MTCYBP5, BASP1P1, RP13-88F20.1, CTB-52I2.3, RP11-6K23.1, AC139143.2, SOX4, RAB42P1, OR51T1, ASPDH, CICP1, RP11-184J23.2, CTD-2651C21.3, RPL26P31, ST3GAL2,
FAM120A2P, RPL23AP63, CDH15, RP11-60C6.8, CTC-360G5.8, EIF4BP2, MTND1P20, EEF1GP8, PGDP1, RP11-225B17.1, OR5AP1P, OR51A5P, KRTAP4-11, AP000797.2, OFD1P18Y, CTD-2503O16.3, RPS2P35, VTI1BP2, EDEM1, AC012354.8, AC109829.2, AC138517.4, HNRNPA3P14, PTCHD4, WBP2P1,
VN1R11P, OR52E5, AC118758.1, RP11-388M20.7, CTB-50L17.2, RP11-25L5.2, FBXO47, AC026271.5, RP11-281J9.1, AC090804.1, RP11-709P2.1, RHOXF2, RPL30P12, AC005588.2, RAPGEF5, ARL5AP2, RP11-54I5.1, PDLIM1P1, AIF1L, TMSB4XP4, NNAT, NFIC, RP11-344G13.2, TPT1P11, ALDH3A1
